Disease: calcinosis
Species: Xenopus tropicalis
Database: Alliance of Genome Resources disease annotations
Description: A calcium metabolism disease that is the result of the formation of calcium deposits in any soft tissue.
Identifier: DOID:182
Synonyms: calcinoses; Microcalcification; Microcalcifications; Microcalcinoses; Microcalcinosis; pathologically calcified structure
Parent terms: is a calcium metabolism disease
Child terms with annotated genes: CREST syndrome (2); basal ganglia calcification (19); normophosphatemic familial tumoral calcinosis (1); hyperphosphatemic familial tumoral calcinosis (5); hereditary arterial and articular multiple calcification syndrome (10); Greenberg dysplasia (2); pulmonary alveolar microlithiasis (1); nephrocalcinosis (10); diffuse idiopathic skeletal hyperostosis (1); Pseudo-TORCH Syndrome (2); Calcification of Aortic Valve (3); Vascular Calcification (2)
Evidence codes: IEA electronic annotation

Associated genes (23):
- ctnnb1 (catenin beta 1): marker via orthology, IEA based on CTNNB1 (Hsa)
- alpi.2 (alkaline phosphatase, intestinal, gene 2): implicated via orthology, IEA based on PHO8 (Sce)
- fgf23.2 (fibroblast growth factor 23, gene 2): marker via orthology, IEA based on Fgf23 (Rno)
- tagln (transgelin): marker via orthology, IEA based on Tagln (Rno)
- LOC116408818 (parathyroid hormone 4-like): marker via orthology, IEA based on Pth (Rno) | implicated via orthology, IEA based on Pth (Rno)
- bglap (bone gamma-carboxyglutamate protein): marker via orthology, IEA based on BGLAP (Hsa)
- cd40lg (CD40 ligand (TNF superfamily, member 5, hyper-IgM syndrome)): marker via orthology, IEA based on CD40LG (Hsa)
- gpx1 (glutathione peroxidase 1): implicated via orthology, IEA based on GPX1 (Hsa)
- mgp (matrix Gla protein): implicated via orthology, IEA based on MGP (Hsa)
- pla2g7 (phospholipase A2 group VII): implicated via orthology, IEA based on PLA2G7 (Hsa)
- sparc (secreted protein, acidic, cysteine-rich (osteonectin)): marker via orthology, IEA based on SPARC (Hsa)
- cd40 (CD40 molecule, TNF receptor superfamily member 5): marker via orthology, IEA based on CD40 (Hsa)
- enpp1 (ectonucleotide pyrophosphatase/phosphodiesterase 1): implicated via orthology, IEA based on ENPP1 (Hsa)
- LOC100494927 (serine protease inhibitor Kazal-type 1): implicated via orthology, IEA based on SPINK1 (Hsa)
- gpx3 (glutathione peroxidase 3): marker via orthology, IEA based on Gpx3 (Rno)
- bmp4 (bone morphogenetic protein 4): marker via orthology, IEA based on BMP4 (Hsa)
- alpl (alkaline phosphatase, liver/bone/kidney): implicated via orthology, IEA based on PHO8 (Sce)
- smarca4 (SWI/SNF related BAF chromatin remodeling complex subunit ATPase 4): marker via orthology, IEA based on Smarca4 (Rno)
- fgf23 (fibroblast growth factor 23, gene 1): marker via orthology, IEA based on Fgf23 (Rno)
- mthfr (methylenetetrahydrofolate reductase (NAD(P)H)): implicated via orthology, IEA based on MTHFR (Hsa)
- runx2 (RUNX family transcription factor 2): marker via orthology, IEA based on Runx2 (Rno)
- alpi (alkaline phosphatase, intestinal, gene 1): implicated via orthology, IEA based on PHO8 (Sce)
- erbb2 (erb-b2 receptor tyrosine kinase 2): marker via orthology, IEA based on ERBB2 (Hsa)

Further genes annotated to more specific terms (52):
- clcn3 (chloride channel, voltage-sensitive 3)
- tm7sf2 (transmembrane 7 superfamily member 2)
- slc34a2 (solute carrier family 34 member 2)
- rnaseh2c (ribonuclease H2 subunit C)
- il6 (interleukin 6)
- myorg (myogenesis regulating glycosidase)
- slc29a1 (solute carrier family 29 member 1 (Augustine blood group))
- golgb1 (golgin B1)
- kl (klotho)
- rnaseh2a (ribonuclease H2 subunit A)
- lbr (lamin B receptor)
- nt5e (5'-nucleotidase, ecto (CD73))
- cmpk2 (cytidine monophosphate (UMP-CMP) kinase 2, mitochondrial)
- abcc6 (ATP binding cassette subfamily C member 6)
- LOC101730829 (deoxynucleoside triphosphate triphosphohydrolase SAMHD1-like)
- vkorc1 (vitamin K epoxide reductase complex, subunit 1)
- pdgfrb (platelet-derived growth factor receptor, beta polypeptide)
- notch1 (notch 1 receptor)
- gsn (gelsolin)
- naa60 (N(alpha)-acetyltransferase 60, NatF catalytic subunit)
- clcn4 (chloride channel, voltage-sensitive 4)
- clcn5 (chloride channel, voltage-sensitive 5)
- adar (adenosine deaminase, RNA-specific)
- tnfrsf11b (tumor necrosis factor receptor superfamily member 11b)
- fbn1 (fibrillin 1)
- samd9l (sterile alpha motif domain containing 9-like)
- lsm11 (LSM11, U7 small nuclear RNA associated)
- agt (angiotensinogen)
- atp5f1d (ATP synthase F1 subunit delta)
- LOC116407927 (deoxynucleoside triphosphate triphosphohydrolase SAMHD1-like)
- slc20a2 (solute carrier family 20 (phosphate transporter), member 2)
- ocln (occludin)
- samhd1 (SAM domain and HD domain 1)
- fam20a (family with sequence similarity 20 member A)
- cenpc (centromere protein C)
- ammecr1 (AMMECR nuclear protein 1)
- phactr1 (phosphatase and actin regulator 1)
- trex2 (three prime repair exonuclease 2)
- sod2 (superoxide dismutase 2)
- sod1 (superoxide dismutase 1)
- ifih1 (interferon induced, with helicase C domain 1)
- rnaseh2b (ribonuclease H2 subunit B)
- xpr1 (xenotropic and polytropic retrovirus receptor 1)
- brd4 (bromodomain containing 4)
- galnt3 (polypeptide N-acetylgalactosaminyltransferase 3)
- fam20a.2 (family with sequence similarity 20 member A gene 2)
- pdgfb (platelet derived growth factor subunit B)
- pik3r1 (phosphoinositide-3-kinase regulatory subunit 1)
- MGC89056 (MGC89056 protein)
- polg2 (polymerase (DNA directed), gamma 2, accessory subunit)
- rrp12 (ribosomal RNA processing 12 homolog)
- jam2 (junctional adhesion molecule 2)
